# MP:0006000 abnormal corneal epithelium morphology

Organism: Mus musculus
Source: Enrichr library MGI Mammalian Phenotype 2017
Set type: genes associated with a phenotype

Genes (35):
Ctnnb1, Pax6, Klhl20, Eda, Arsb, Thbs1, Foxc1, TP63, Krt12, Col18a1, Adam17, Krt14, Limk2, Dstn, Zeb1, Col8a2, Grip1, Foxe3, Pltp, Inhbb, Krt4, Frem1, Chuk, Pxdn, Gsdma3,
Sod1, Bmal1, Lgr4, Plg, Msx2, Nrtn, Slc4a11, Dkk2, Ash1l, Bnc1
